Organism: Homo sapiens
Source: Harmonizome dataset Phosphosite Textmining Biological Term Annotations
Set type: biological term
Association: protein-biological term associations by occurrence of biological term in abstracts of publications describing phosphosite on protein
Measurement: association by text-mining

Genes (219):
ABL1, ACO2, ACP1, ACTN1, ADAM15, ADRB2, AKT1, AKT2, ANXA1, ANXA2, APP, AR, ARHGDIA, BAIAP2, BCAR1, BCR, BTK, CARHSP1, CASP8, CAV1, CAV2, CBL, CBLB, CCAR1, CCDC50,
CD247, CD5, CD79A, CD84, CDH1, CDK1, CDKN1B, CEACAM1, CHN2, CNN1, CNN3, CRK, CRKL, CSF1R, CSF2RB, CSF3R, CSNK2A1, CSNK2A2, CSRP1, CTNND1, CTTN, DAB1, DAPP1, DBNL, DCC,
DDR2, DGKK, DLG2, DNM1, DOK1, DOK2, DYRK1A, EGFR, EPHA3, EPHB1, EPOR, ERBB2, EZR, FCRL3, FGFR1, FOXO1, FOXO3, FSCB, FYB1, G3BP1, GAB2, GHR, GIT2, GJA1, GNAT1,
GRB2, GRIN2A, GRIN2B, GRK2, GSK3A, GSK3B, GTF2I, HCLS1, HCRTR1, HGS, HIPK2, IFNAR1, IGF1R, IL10RA, IL2RB, IL4R, INPP5D, INPPL1, INSR, IRF1, IRF8, IRS1, IRS4, ITGB3, ITK,
JAK1, JAK2, JUN, KCNJ1, KCNJ10, KDR, KHDRBS3, KIRREL1, KIT, LAIR1, LAT, LCK, LCP2, LEPR, LIME1, LPXN, LRP1, LY6G6F, MAG, MAP2, MAP2K6, MAP3K5, MAP4K1, MAPK1, MAPK14,
MAPK3, MAPK8, MAPK8IP3, MAPK9, MAPT, MET, MMP14, MPZ, MST1R, MUC1, MVB12A, NCKIPSD, NECTIN2, NFKBIA, NOS3, NPHS1, NRIP1, NSF, NTRK1, NTRK2, NYAP2, PAG1, PDGFRA, PDGFRB, PDPK1,
PEBP1, PECAM1, PIK3R1, PIK3R3, PLCG1, PLD2, PRKACA, PRKCD, PRKD1, PRKN, PROM1, PRPH, PSMA2, PSTPIP1, PTK2, PTK2B, PTK6, PTPN1, PTPN11, PTPRB, PTPRC, PTPRH, PTPRO, PVR, PXN,
RAF1, RET, RPS6, RPS6KA3, RPS6KB1, RPS6KB2, RUFY1, SCN5A, SDHA, SFPQ, SGK1, SH2D3C, SH3BP2, SHC1, SHC3, SIAH2, SIRPA, SLC12A5, SMG9, SOCS3, SPRY2, SPTAN1, SRC, STAM, STAM2,
STAP2, STAT1, STAT3, STAT5A, STAT5B, STAT6, SYK, SYP, TGFB1I1, TLR8, TRIM28, TRIO, VCP, VIL1, WAS, WWOX, YAP1, YES1, ZAP70

Set: tyrosine-phosphorylated
